Organism: Homo sapiens
Source: GTRD 20.06 (part 1 of 6)
Method: at least one ChIP-seq meta-cluster of the factor in the promoter, -1000 to +100 bp from the transcription start site

Bound genes (15908):
IPMK, FMNL3, MARVELD1, SSBP3, ENSG00000228015, NOCT, SLC25A51, LCMT2, EIF2AK2, ZNF793, ENSG00000259115, CATIP, USP48, LEF1-AS1, WRNIP1, SLF1, SBF2, IQSEC1, ENSG00000266036, LINC03146, SRRM2, AC106795.3, CENPT, NRM, ZNF354B,
USP11, RBMX, TPM3P9, LINC01770, TMEM70, ENSG00000120709, TMA7, SLC25A36, CTU2, SLC38A8, APOO, CYCS, WWC3, ENTPD1-AS1, MDGA2, ISM1, AC092468.1, CEP41, THUMPD1, ENSG00000282413, MTRFR, AC133552.5, FADS1, ENSG00000225864, PTPRR,
ZBTB7A, TPMT, CRB2, NFRKB, WWC1, NCS1, MAF1, RPL6, TSKU-AS1, SART1, TUT4, GPR180, TANK, PLEKHB2, PPP2R5E, ENSG00000271119, AK7, MAPK7, PSMD12, ENSG00000260007, KLHL36, GSK3B, LOC100289091, TMEM126B, MCMBP,
FGF22, LOC105370489, GMNN, ENSG00000260498, IGLV3-17, CHTOP, AL136172.1, RET, CYB561D1, DNPEP-AS1, DYNC2I1, ENSG00000256030, ENSG00000250979, ODR4, FRMD6-AS1, RBP4, SPIRE1, NTM, ACP3, LHX6, ENSG00000270992, WDR81, ADAMTS16-DT, STX18, C10orf95-AS1,
TTYH2, LOC115308161, UBXN1, MYH11, SCML2, TSHZ1, ARF5, TIAM2, CD276, CALCP, TBC1D19, ACTB, TMEM60, GALNT7, EPS8L1, WDR3, DDX51, PELO, HSF1, PROX1, LOC124900192, AC067930.1, ZNF28, NDUFA7, VMAC,
PSENEN, NIM1K, CACNA2D3, ARHGEF33, JDP2, SMG5, STON1-GTF2A1L, IER2, GPR161, ANKRD12, FANK1, PCIF1, MGAT4B, VPS33A, SNRPF, AC105935.1, CHMP3, RPUSD4, ZMYM3, LRRC8C, ENSG00000213904, ENSG00000269118, ISY1-RAB43, ENSG00000235214, AL390866.1,
RAB1B, OVOS2P, AMD1, DPH5, CACNA1A, TSPAN4, ENSG00000237517, SDAD1P1, FLOT1, CYP2S1, PCBP1, AP000350.5, NFYB, ACTN2, IGKV2D-40, CADPS2, TEAD1, DCAF17, CENPU, SNCA-AS1, SPIN4, LHX9, MRPL48, ENSG00000281126, DNAH8,
MAP4K1-AS1, ZNF528, ENSG00000245281, CD46, GUSBP2, SMU1, NRIP3, ADAMTS10, RHCE, RABGEF1, EEF1A1P25, GAMT, FBXO8, ENSG00000259164, USP14, NXPH2, ZNF740, NUDT22, CACNA1E, H3-3A, TRBV8-1, GRIN2C, ASCL1, ZNF225-AS1, RASSF8-AS1,
ENSG00000229291, AL359182.1, MYH14, MNS1, RIBC2, PSMA8, RMDN1, PSRC1, BZW1-AS1, ANAPC7, PTEN, ENSG00000250343, MAPK8IP3, GALNT13, PRICKLE2-DT, MED16, DDIAS, LINC00659, AGBL4, RRAGB, ENSG00000224418, CACNB3, SLC5A6, AL162231.2, PPP1R14C,
LYLDT1, TDP1, FIGNL2-DT, DDX3Y, ARID3C, NAF1, PLEKHM3, ZDHHC18, PPP1R1B, AL359458.1, PRDM8-AS1, RNA5SP434, ESAM, ENSG00000159239, POGLUT3, ARHGAP42, RPTOR, NDUFB8, LOC101927468, TMEM248, MFSD11, HMCN2, HS6ST1, UBE2L5, CCDC74A,
DUSP7, ENSG00000258665, ZNF37BP, ZNF550, CUL4B, TRO, ZNF239, RARG, LOC101929536, SOD2, ORC1, MYOZ3, RFWD3, MAPKAPK5-AS1, RABL2A, ENSG00000145075, NELL1, USP28, SLC25A42, SLK, KRTCAP2, MTFMT, SATB2-AS1, PELO-AS1, SPRTN,
FAM124A, ENSG00000176998, AL162497.1, PIK3CD-AS2, ATF7, TJP3, ZNF17, CCDC18, ZGRF1, AC104506.1, ENSG00000274310, MB21D2, RBFOX3, ENSG00000279446, ADISSP, SLC9A7P1, PSMC2, MTIF3, ENSG00000196096, OBI1, BTG2, ZNF879, DCTN2, AC055717.2, MIXL1,
SLC35E4, FAM220A, ENSG00000223546, TCEANC2, ASL, ADAMTS8, IVD, TMEM238L, MAP3K21, B4GAT1-DT, JAGN1, MRPL40, ENSG00000268061, ZNF619, MDP1, NUDCD1, C3orf62, ATG2B, RASAL1, OR7E14P, ANKRD20A3P, SUGT1-DT, AC022154.1, REX1BD, MIR3913-1,
LOC101927609, AC073508.3, FAIM2, SNX24, CDC42SE1, TMEM129, ZFP36L2, PGM5P2, PLCB2, ENSG00000231162, MRPS23, MIR3665, ARL13B, ENSG00000233850, ABCF2, ARIH2, SLAIN2, ARHGEF7-AS2, TSC1, NSMCE2, CFAP161, TCF7L1-IT1, SLCO4C1, GLIPR1L1, TTC21A,
ENSG00000274605, PCOLCE-AS1, ENSG00000283189, FOXRED1, LIN28B-AS1, UBP1, ENSG00000226864, SEMA3C, ENSG00000226608, P4HA2, LRRC42, TMEM232, PXK, THAP7, STX5-DT, DUX4L17, AL512380.2, SMPD4, BBLN, PERP, EGR2, RBP1, NATD1, TOP3A, LTBP4,
SEMA6C, DRC3, USP3, FGF12-AS2, AC011479.3, RPL34, C19orf25, NAV2, SLC20A1, AC093620.1, ADHFE1, AC092673.1, ENSG00000241754, HECTD2, ZNF200, KLHL32, ENSG00000256248, MAP7D1, KCNF1, MIR4783, WARS1, ZNF224, CCDC51, ENDOV, KLHDC1,
PER1, ERCC6L, MARK3, ZNF436, SUPT6H, TSPYL2, ZNF613, ENSG00000231188, MORC2, AP3D1, NDUFB6, PRELID3B, ZNF660, ENSG00000246560, THAP8, ENSG00000215838, SSBP3P6, ICA1, PITPNB, ENSG00000272057, RBM25, RELA, PPT2-EGFL8, ARHGAP31, ZCCHC17,
MAP7-AS1, NFASC, AC008115.1, ZNF433-AS1, HRH3, AC145285.3, EI24, HOMEZ, ZBTB17, RPS29, EFNA3, G3BP2, TMEM125, LOC729732, ENSG00000233509, NPAS2, MAST1, ILF3, CABYR, STIM1, ARMCX6, XRCC2, ZFAS1, GIN1, DCAF4,
TAF5L, ATP8A1, MED28, IPO4, ZNF670-ZNF695, TM2D1, ENSG00000279369, CEP152, NCK1, ENSG00000280186, SYCE3, SELENOV, ANXA3, PSME3, AP3M2, ENSG00000215811, ENSG00000238123, EPB42, SPATA2L, NDUFA13, TOP1MT, LRRC17, MT-ND4, BCR, PRR5,
ENSG00000124224, DOK1, ENSG00000140650, FARP1, KIF20A, NHEJ1, RAD9B, ADRA2A, ERICH6, MAGIX, TMEM255B, CPAP, RPL39L, PRR15, SCAP, GNAL, FABP5P3, CXCL3, SETBP1-DT, NUDT16L1, SIGIRR, CARNS1, ENSG00000254887, ZNF706, SORBS2-AS1,
SLC39A7, PLEKHG6, HOXA-AS3, ZNF823, NDUFA10, GALC, GGCT, ZNF780B, ENSG00000226510, PARK7, EEF1E1, AC018761.3, AADAT, ARID5A, DRAM2, COG5, CRACR2B, AIMP2, DENND5B, RHPN1-AS1, ENSG00000279840, PMEPA1, EXOSC10, OBI1-AS1, CENPK,
VPS13B, BSG, PSMD8, NFU1, CENATAC, AC074099.1, NUDT17, TLL2, ZNF654, MIR3189, AC021016.3, D2HGDH, FRY, ENSG00000229836, XPNPEP3, COL13A1, CXCL14, GNA11, ZDHHC7, MMEL1, PCDHGB1, ENSG00000204060, TK1, ENSG00000269473, CLVS2,
ENSG00000252850, ZNF271P, OR6K6, DSE, ENSG00000255139, DRD4, RPL26L1-AS1, PLSCR1, SLC25A23, FNDC5, TRGV1, DTNA, PPOX, DTX3L, NDRG4, SDHD, NR2C2, KLC1, NASP, YJU2B, RABGAP1, TMPRSS13, DNAJC19, INVS, AC073314.1,
PKDCC, INPPL1, GAB1, RAP2CP1, MARK4, ENSG00000256950, TRIM14, AIG1, OTX1, LY6S-AS1, TMEM132E-DT, ECE1, SF3A3, KIF19, BRIX1, ENSG00000233203, VGLL4, WDR73, ALKBH4, RAB3IP, NEUID, EIF3A, SCAMP2, AC005523.1, ALDH3A1,
SIRT1, PHF3, RAD51C, ITLN2, LOC102724159, SYT9, WNT3, LRMDA, ENSG00000282206, PRDM5, NEK2-DT, ZNF526, PTENP1-AS, ENSG00000267334, PTCH2, DBR1, TMED7, ORMDL2, QPCT, PIDD1, HECA, LGR6, DND1, ARL11, NDEL1,
SLC22A11, HOXA11-AS, ZNF598, MRPS5, UGCG, CRIPT, CEBPG, SLC32A1, CDIPTOSP, LOHAN2, ING5, TRIM13, EPB41L4A, CALCA, COQ7, ENSG00000260469, AL442128.2, ENSG00000225194, RNA5SP146, AFDN, CIDECP1, MYB, ENSG00000256500, NCAPD2, FAM169A,
FAM133A, EPS8L2, ARHGEF4, AC010735.2, SNX19, GGTA1, AHRR, MAP2K4P1, ETFBKMT, MINK1, CYP27A1, RLBP1, MATCAP1, NOL9, SARS2, BTBD19, ZFYVE26, MT1M, ELK4, SASS6, PRDX2, FTCD, CNNM2, SLC25A30, MARCHF7,
CDK12, GNL3, MIR4638, ENSG00000253379, CAPRIN2, HMGB2, USP2, SCUBE1, ALG2, ELOB, TMEM151A, ENSG00000239872, SHISA5, PYGL, FGFR1OP2, PITPNC1, NR4A3, BUD23, CNN2, UBOX5, JHY, ZNF30, RGL1, IGFBPL1, SARNP,
SCAT8, PCYT1A, TMEM215, ENSG00000231802, STAM2, AC019257.2, UBE2B, CNIH2, IGDCC4, CPAMD8, USE1, PTMA, AC012404.2, IL1R1, MXRA8, FEN1, PRKCQ, SLC7A6OS, RASL11A, TOPBP1, AC079610.1, ACTR6, IL17RE, HSD17B6, ENSG00000259717,
RPL3, RHOT1, TUFM, FAM227B, MT-TH, ILDR2, WASL-DT, MCL1, ROGDI, PA2G4, AC026202.2, RPSA, ZNF292, ZSCAN21, ENSG00000249240, LINC01750, PAQR3, MARCHF6, RALGPS1, ATP5MC1, MIR3178, MT1IP, SULT1C2P2, ZNF10, LOC100507053,
ENO3, HNRNPA0, TMTC3, LINC00629, VAX2, ENSG00000226435, MSH5-SAPCD1, DENND1C, LINC02352, MT-TQ, ECEL1P2, FADS2, AFF1, APOL2, TPM3, PROSER3, JMJD1C-AS1, CALN1, JTB-DT, SMPD3, PRIM2, SHLD2, AC002091.1, SMG1P3, SEC62,
PHRF1, PIP5K1A, CDH4, CCDC59, NAMPT, FAM131B, ENSG00000269038, ZNF512, CHMP1B, RPUSD3, C9orf78, DCAF8, ENSG00000239500, IFNLR1, CDK18, ENSG00000279753, ARMC6, NARS1, PSMC4, DAG1, PAN3, ZCCHC10, HTT-AS, PGF, PHF20L1,
BTK, ENSG00000224043, SFR1, CCDC81, SCAANT1, LOC124901405, ARFGEF3, ELF4, RANBP9, GRAMD1A, ASPHD2, PARP11, BLOC1S1, UQCC2, LCA5L, UCHL5, CRYBG2, PIP4K2A, SLC25A4, EXTL3-AS1, SNCAIP, BZW1, PREX2, AL121829.2, TRAPPC2,
TRIP12, OPRK1, AC073050.1, ESRRB, ENSG00000279884, SLC38A7, SLC22A5, OSBPL3, AAK1, SIDT1, CHKB, MRPS12, ENSG00000236437, ENSG00000258507, MSI1, ADAMTS16, KLF15, ENSG00000279886, SPINT1-AS1, ENSG00000227775, MYHAS, DYNC1I1, SARS1, SRSF9, ENSG00000228274,
PLPP3, CFAP68, GFOD1, ENSG00000228782, RPP38, ENSG00000264300, METTL26, HECTD3, ARL6IP4, AF129408.1, SGF29, MNX1, STAT3, ZNF70, BBS4, MSL3, CCAR2, ENSG00000257135, HOXA4, LTO1, DEPDC5, EXT1, ST3GAL2, ENSG00000267552, NARS2,
ENSG00000272523, IL17RA, SPAG8, ZNF497, PPM1G, ATP6V1B1-AS1, ABCD4, ARHGDIA, NKAPD1, CD83, ZFAND3, AL592295.4, LINC01145, CD99L2, COX6B2, MDFI, AC106028.2, LRRK1, ENSG00000196951, ENSG00000268266, LOC101927687, ATP6V1C2, ZBTB11, GAR1-DT, TSFM,
MIR1289-2, SLC9A3-OT1, EPHA5, CELF6, ENSG00000244265, TP53I11, ALOX5, KIAA1958, GPR173, BRME1, CCDC138, AEBP2, ZNF134, GPR143, ENSG00000247199, ZW10, KHDC1, ENSG00000225670, CNTNAP5, RPUSD1, SPINK9, BABAM1, DLG3-AS1, C1GALT1C1, RBBP7,
OSTC, CABLES1, RUNDC3A, RBKS, YIF1A, AP000757.2, RARS1, CCR3, SCRN2, NDUFB10, FSIP1, OPA3, SOX1-OT, AHNAK, SLC6A15, NKILA, BTG1, LOC105369885, EZR-AS1, SBDS, TPRN, ANKRD6, MAFK, C10orf67, CELF5,
ACE, AFTPH, REN, ENSG00000232305, RBFA, ALDH1L2, FAM222A, CHTF8, ALG10B, CPSF6, STAG3L3, LINC02965, MARCHF1, DYNC2LI1, CASKIN2, RNA5SP160, MAPK1, STX7, ENO4, MICALL1, ENSG00000242073, RDM1P5, CEP55, TAX1BP1-AS1, LUC7L3,
SIMC1, AL590714.1, COL4A4, HOMER2, HRK, GARIN5A, CDK13, AL022313.2, CRLS1, RRP1, PPP1R16B, ACVR2B-AS1, B3GALNT1, ENSG00000258636, ENSG00000245059, ALKBH3, ENSG00000224467, LRRC63, RPL10P3, DNMT3A, DPH7, DFFB, LOC100421667, ERO1B, AC007663.4,
IQCH-AS1, PAPSS2, FAM89A, SLC25A29, EPM2A-DT, AP3M1, ZNF688, ZBTB7C, CD81-AS1, AL157813.1, FOCAD, KAZN, SRRM2-AS1, JAK3, EIF4H, PPP4R3A, AC010969.1, ZP3, CHD9, ATG9B, MOB1A, PCGF5, EP300-AS1, ZSWIM4, NKX2-1,
WFDC3, DDB2, ENSG00000282033, PDGFD, GPATCH3, LPP-AS2, AL137027.1, AIRIM, GTF2E2, ENSG00000270607, FAM218A, IFNGR2, RFX3, PRKD1, ATRX, ENSG00000265028, MAD1L1, MT1X, CCDC137, ELFN2, CHCHD3, NDUFB2-AS1, ZNF302, ENSG00000258653, AL023803.3,
ZNF563, KLC4, ENSG00000269859, MAN1A1, OLA1, TCF24, PAM16, ENSG00000237854, PIM1, ENSG00000255136, ADD3, ENSG00000255198, ZNF410, ARHGAP44, SEC23A-AS1, ZNF782, LONP1, MPRIP, TRIM6-TRIM34, RUMY1, RAB23, LOC101929270, ZNF135, COX18, LOC124904695,
PCID2, GOSR1, CEP97, AL445490.1, AC005229.4, ENSG00000278982, YME1L1, ZNF699, GDA, RNF214, THAP11, AC104461.1, CCNA2, PPWD1, PITPNM2, TRIM52, MTND5P42, CDC16, MAX, EMX2, BLTP1, TET1, ANKRD50, PDXP, ENSG00000254271,
FBXL4, RPS15A, RAB17, ENSG00000257129, PTDSS2, Z97353.2, NPAT, MPC2, ENSG00000281620, TRUB1, VWA5B2, MSRA, KDM3B, MTTP, PIAS2, GRIN1, GPR160, NEK10, CD247, ADAMTS15, NR1H2, SERBP1, KRTCAP3, ZNF500, RNF180,
ENSG00000282827, SERAC1, ENSG00000217801, PLAAT3, ENSG00000237276, METAP1, GPR68, INO80B, HDAC3, VMA21, MIR320A, TMEM106C, LAMC1, TFEB, MCTS1, STARD8, ANKFY1, TRNAU1AP, LINC01012, SLC35F3, CACUL1, BRD7, MMP17, IGSF9B, RPL17-C18orf32,
SSH1, MICAL2, ENSG00000224807, ENSG00000264668, PLAU, GALNT10, TRAF6, COA8, C11orf96, LRRFIP2, AC090360.1, KIF5B, CZIB, SMARCAD1-DT, RAI1, RMND1, ALYREF, ABTB2, PSMC6, ARHGAP12, ACBD7, TRIM65, GPM6B, LGR5, ENSG00000232480,
PRLR, PANK2, GAS2, NXNL2, RSPH3, ENSG00000230521, TRAK1, CARD11, LIME1, PHLDA2, DYNC2I2, AC114488.3, AL513327.1, ZNF286B, ZFAND1, DNAJC25-GNG10, LOC105369147, DDX5, MET, FSD1, ENSG00000257624, NTRK3, ZNF567, NUCB1, CADM4,
SPATC1L, ENSG00000272752, PRELID2, SLC38A4-AS1, CABP7-DT, DDX56, ACSL3, ADAMTS16-AS1, RAD9A, MRNIP-DT, HLA-DRB1, BCL3, AL450468.2, ZNF543, DOP1B, MIR1225, PIP5K1C, AP005273.1, HPS4, SNORD101, NPHP3-ACAD11, ENSG00000184220, DDX59, IRX1, RAP2C,
THRB, TAFA5, UBALD1, BMP8B, SNHG18, NTSR2, TULP3, CTBP2, P2RX4, RHBDF1, BCL6, AC003986.1, RIC3-DT, HSPA13, IGFL4, FAM86DP, ENSG00000244295, AC104564.4, ENSG00000166848, KLHL24, ENSG00000231643, AC130456.1, N4BP2L2, CABCOCO1, P4HA3,
RNA5SP283, CNOT9, ENSG00000274051, ENSG00000267261, KLHDC8B, SRXN1, MT-TA, SMTNL2, LARGE2, ENSG00000235924, MEAK7, SERP1, SYNGR3, HMBOX1, BRINP2, RBM26-AS1, AC093512.1, DRC9, MIR210HG, STK36, CPEB1, LEPR, LAMA1, IGDCC3, TAP1,
RNF126, UEVLD, STARD7, ENSG00000260526, LMO7, NSMCE1, MLLT1, PFKL, AC098649.1, ENSG00000231566, LINC01856, ZSCAN25, POMT1, MAFTRR, HYI, MIER2, SLC18B1, LOC124900193, ENSG00000216775, ZNF524, MRPL24, LINC00485, TSNAXIP1, HDHD5-AS1, JADE3,
ENSG00000281501, LOC105372143, ADCYAP1, OLIG1, UTF1, TTC29, UBE2Q2P1, TMEM161B-DT, NTN1, MTCO3P2, GJA1, MEIOC, PANX1, ENSG00000280247, ZNF629, HDGF, NOP16, AC008443.4, PNPLA4, ARHGEF16, KCNH7, SPCS1, SCYL1, TM7SF2, RPL23AP82,
AMER1, ACSF2, DNAJC27-AS1, ING4, COL2A1, CTHRC1, HCCS-DT, TSACC, ARL6IP6, SLC4A8-AS1, ACP7, GALNT12, LOC124904890, STARD3, PNISR, ZNF358, GFPT1, MORC3, LOC105376060, MTHFR, LDAF1, UQCC4, CTSV, RNF121, PYM1,
C12orf56, TAX1BP1, NEDD8-MDP1, MYO9A, ENSG00000234775, CA13, PELI2, AC007881.3, EFNB2, FRMPD4, RASA1, KCNJ2-AS1, DNPEP, FRMD4A, AF186192.3, SEL1L, PSMB1, ENSG00000272459, ENSG00000259319, SEC22A, CAMK2B, SLC9A8, HEBP1, SCARNA13, PFKFB4,
ASIC2, ENSG00000253125, ENSG00000204860, SPSB4, NUDC, ENSG00000274114, MRPL17, NBPF19, ENSG00000237470, SBNO1-AS1, CD72, EML2, NPHP3, YAE1-DT, SPTBN1, ZNF804A, NCMAP, KLK4, ENSG00000276089, TRGV3, MAP4, HOGA1, LIFR-AS1, ENSG00000250692, DICER1,
INSIG2, KLK11, SNORD116-18, TRIM11, NAPA, ANK3, CENPF, GSR, AC107463.1, NKX1-2, STMN1, TMEM178A, SMG1, ZSCAN16, ZNF704, RSU1, BRI3, TRIM47, TTTY16, DPP4, LOC105374308, RPLP0, RNY4P19, SRSF3, PCDHGB2,
SEC22B, DDN-AS1, AC068672.1, ENSG00000233225, SLC16A11, PLK2, PDCD7, SFT2D1, CCDC9B, PCDH18, PIGS, SNX3, SLC7A9, TMEM51-AS1, SNIP1, NUCLEOLIN, ENSG00000260519, ANKRD28, FIP1L1, GRM6, UNC80, NT5C, COX6A2, HEIH, RPL17,
ZFHX3-AS1, ZNF148, ENSG00000261485, TUBB8, PARD6G, AC009955.2, TBC1D8-AS1, ENSG00000224078, RIPPLY2, PARP8, USP34-DT, RNU6-1137P, HLA-B, CTSB, VPS13C, DSG3, AP2S1, ZNF436-AS1, PRPF18, PLCL2, MVB12A, ENSG00000270761, RCBTB2, LSM8, NSUN2,
ENSG00000237054, SCARB1, ATXN7, ENSG00000230122, SKIL, SHROOM2, BACC1, CCDC149, ADAM28, NPAS3, PPCDC, KLHDC4, WDR5, ENSG00000259843, HERC6, HCG25, RRM1, GET4, LOC105374971, ADAM11, PROS1, MIR4519, UNC93B1, DMAP1, ENSG00000254027,
ZNF337-AS1, TRDJ2, SOWAHD, YTHDF2, NRAV, APMAP, CBFA2T3, STXBP5L, ZCCHC14, CASR, KHDC1-AS1, PKNOX1, ABCC5, RHOXF1P2, GDF7, ENSG00000224816, AC211476.2, CXCR6, BMP7, PDE4DIP, ENSG00000144455, MAEA, MIR3928, RAB25, RDH10,
SEPTIN7-DT, RPL3P1, ENSG00000262434, NAXE, NFKBID, EXOC4, SPX, TTF2, ENSG00000237784, NUP37, ZFAND2A, APH1B, METTL15, CCDC62, URB1, ALOX12, ENSG00000279742, C10orf67-AS1, ENSG00000225978, PRDX6, P3H1, COPS5, CHST14, CYBRD1, HSD52,
LRP11, DDX25, STX2, ENSG00000271618, SF3B3, POLR1G, LINC02981, C2orf76, RAB33B, C1RL-AS1, LINC01011, ENSG00000227959, PRPSAP2, TRIM67, SNORA13, KDM2A, TCF21, AL358473.1, ARHGAP17, NADSYN1, ENSG00000228265, ENSG00000267059, PGRMC2, NR3C2, SRSF11,
ENSG00000233806, ENSG00000247735, PIERCE2, ENSG00000183929, METTL18, GPAM, PID1, MYO1C, BEX1, TEKT3, MARCKS, AL158152.2, AC012306.2, S1PR5, LINC02633, YAE1, USP19, RPL18AP16, MTMR14, TMEM167B, TAB3, CCDC167, LRRC15, MIR4432HG, R3HDM1,
HIVEP1, FKBP14, BCRP8, DLG2, AP001189.4, RBM14-RBM4, LPAR5, DLX3, ARL5A, GPR75-ASB3, CABP1, CUTC, DHTKD1, IQGAP3, AL158835.2, LOC124900275, NUDT11, POLM, MAPT, ACYP1, MAP3K9, HIP1, ENSG00000268173, KCNC1, MLF1-DT,
ENSG00000246596, DCDC2B, MTHFD1L, CELF3, HSPBAP1, BANP, AC020659.2, TRIM71, HSPA6, UBA6-DT, DNAJC10, AC020934.2, AP001267.2, CALCB, CIMAP3, ACADSB, SNRPA, FGFRL1, INKA2-AS1, RNU4-41P, TRPM3, ZC3H14, STK35, HSPA2, ILKAP,
ENOPH1, ENSG00000244627, ENSG00000229766, PTPRT-DT, RYR3-DT, MRGPRG, PFDN1, ADRB3, MVB12B, EAF1, FAM86C1P, ISOC2, PTPRB, VSTM2B-DT, ASPG, AC003982.1, ZNF319, ALG5, PTGS2, CMTR1, C20orf96, PLD1, HMBS, PCSK7, ZFR2,
KPNA4, CTR9, MCTP1, AL356017.1, SOX11, RHOBTB2, RPL29, FAM47E-STBD1, CCDC171, RBSN, CD101-AS1, PPP6R3, WDR20, PPP1R36, PURA, AL157688.1, PCBP4, ENSG00000268858, GNS, KRT18P4, SRGAP3, KRTAP25-1, OXCT2P1, SAMD10, BRF1,
TCP1, VN2R19P, RPL36P7, KIAA1586, SCAF4, TMC6, UNC119, KCNIP4, TESPA1, LINC01500, CCT6P3, ENSG00000163156, AC004817.2, STIL, DTD1, TCP11, DOCK5, EPS15L1, ALOX15B, TENT5C, ALDH7A1, VMA22, LINC03100, AC025287.2, CHROMR,
SPTLC1, KDM6B, Metazoa_SRP, AC027458.1, RPL8, TMEM35B, NAA50P2, TIMM17B, GK, GMNC, UBXN10, PRKACB, C19orf73, MTREX, ZNF223, RLN2, SLC15A3, DCLRE1C, TYW1, AC118553.1, ZNF614, IFFO2, ENSG00000256073, PHF20, ENSG00000213016,
ENSG00000258582, TRERF1, RIMS1, MCM2, AC108025.1, RBFOX2, SLC14A1, DNAAF9, FAU, SLC22A31, CADM1, AP001160.2, ENSG00000105793, MIR6833, DYDC2, HMGA2, VEZT, GAD1, DNAAF19, ENSG00000169093, LINC03021, PALM2AKAP2, NUDT16-DT, PLLP, RN7SL525P,
GTPBP3, ZNF786, KCNJ11, AL356441.1, CALM1, STC2, YPEL1, CTTNBP2NL, HES6, KDM5C, DVL3, ZNF546, TSLIG2, CNTNAP4, CDH2, ATP1A1-AS1, TLK1, STARD10, MROH6, LINC03011, STK38L, ENSG00000255121, AC100835.1, DDX49, PSMG3-AS1,
SPRY4, UHRF2, TAF6L, CHST13, ACRBP, RARRES1, SNORD116-11, PMS2P4, CGGBP1, ADAM5, MGAT1, RNASEH2A, FHIP1B, VILL, AC017100.1, CEP85, RPS10-NUDT3, TYMS, AC009961.1, ENSG00000227737, LAMB1, POLR2J3-UPK3BL2, FAM86C2P, RUFY4, HMGB1,
ENSG00000272282, KIFBP, MPDZ, SLC31A2, NME1, ENSG00000260778, UBE3C, LIN54, ARL1, CADM3, LINC01990, CA11, AJUBA, FSTL1, GPR83, ENSG00000267312, TMBIM6, ENSG00000204791, ZNF445, PKD2, MANF, SRPK2, TMEM266, SLC46A3, SBDSP1,
DOK4, ENSG00000100101, SMIM29, SLFN12L, AL034374.1, GHITM, CD2AP, AC243547.2, CHD8, ENSG00000235072, AC013565.3, BTNL12P, ENSG00000177418, AC100778.3, ENSG00000236153, FBP1, PTPN6, EIF3L, OSR2, EXOC6, MAML3, APLP2, RBBP6, YDJC, ENSG00000278868,
COPB2, ITPR2, TTLL5, LONRF1, RN7SL521P, CACYBP, DUSP22, RHOQ, PRICKLE2, AC104564.3, NAGS, OFD1, ATXN7L3-AS1, NUCB2, RAB20, FGFR4, SLC38A4, S100A1, NLGN4Y, FBXO48, AC135050.3, ENSG00000255234, TBC1D5, RNF181, ENSG00000265342,
CA5BP1, DERL1, IMPDH1, FAM171A1, LDLRAD4, LGALS12, SLC12A7, NBAS, AC027682.6, SCRN3, ARHGEF12, ENSG00000271109, ENSG00000231585, ADGRD2, LINC03235, ENO2, ZNF710, KCNK1, KLF6, RNGTT, ATP1B2, AC002470.1, AC074050.2, DLG1, CALR3,
ADAT1, THAP2, TMED9, LINC00574, CATSPERD, NIP7, ENSG00000253395, KIF22, BECN1, SLBP, ZNF471, RNF213-AS1, MIR4733, MIR4434, ENSG00000271380, CNTRL, DDX19A-DT, DCLK1, TENT4A, HLA-F-AS1, AC026458.2, MICOS13, ENSG00000272086, TEX14, TDH-AS1,
MMUT, NIPA1, FGF2, BLTP2, RWDD4, ENSG00000202360, ENG, PPIP5K2, TADA2A, ABCG2, PTPRG, MAP2K3, LINC00670, LACTB2, CFAP73, HS3ST6, HEXA-AS1, RNF146, RC3H1, TTC23, AC016257.1, RPA3, FBXL19, RPS16P7, ZNF107,
ENSG00000280331, POM121C, REC8, ENSG00000269516, FGF13, MIR4634, WNT9B, ITK, AC134772.1, ADARB2, SURF1, RCAN1, ENSG00000273299, ABCF1, ZNF136, GRID2, AC098828.2, AC243829.1, SAMD11, TRIM41, ADAM9, CHST10, PCBD1, CBX1, NKAIN2,
TTC36-AS1, ENSG00000223791, SAMD4A, KCNK6, ENSG00000225880, PPP1R3F, VEGFC, INHBA, LINC00707, NME7, APOBEC3B, GPR158-AS1, KAT5, QTMAN, SEPTIN7P13, ZNF711, DHRS13, RPS6KA2, YTHDC2, ENSG00000170919, VIRMA, AL445645.1, AC093904.1, NAA60, SRRM4,
MIEF2, MAU2, CHEK2, CAMK2D, PPP2R3C, GLRB, ENSG00000277653, KCNIP2, POU6F1, NXPH1, RSL1D1, MIR6892, ENSG00000280122, BSX, ENSG00000254333, ENSG00000267797, ZNF611, FHAD1, SENP2, ENSG00000260352, SLC26A6, ITPK1, PRMT7, DEAF1, AL049780.2,
NOX4, PLA2G4C, MED30, ELOVL2, MIR193B, FZD3, DCC, SHARPIN, ENSG00000273189, DUSP19, OTUD5, JAKMIP3, DCAF7, NREP-AS1, TGFB2, CHST2, SLX4, PPP1R42, ABCA17P, MIR5087, ZNF207, AL355490.2, OSGIN2, SLC23A2, ATP6V0E1,
PITRM1-AS1, LRRC3, SAR1A, CHMP1B2P, PDLIM2, SCAF1, PLXNB1, ENSG00000257718, SLAIN1, AC093249.2, MTMR1, ZKSCAN8, ASAP1, APEX2, LINC02343, MIR4512, LOC101929268, ATPAF2, HYCC1, PPP2R2C, SIAE, AC025810.1, AC108673.2, ZNF444, AC007563.2,
PKP2, C1orf50, ATP5PD, ENSG00000203706, ZNF510, LINC01779, AC016396.2, DGKD, HSPA1L, ENSG00000267751, MOB3A, RIPK3, AC027031.2, SEMA3E, AP005203.1, ENSG00000272562, RN7SL405P, MIR129-2, TBR1, AC084211.1, LOC124900372, PTRH2, HNRNPDL, RNF25, SEC31A,
PHETA2, ADGRL4, CSMD1, SLC24A5, RHOA, ENSG00000247324, KATNAL2, RAB8B, VPS29, TPST1, CPLX2, IFT70A, LOC105375826, RAB2A, CCDC150, BRD1, ENSG00000255085, KCNQ1OT1, TLN1, PLA2G6, TMEM147-AS1, PLAC9P1, SKP1, AC021439.1, LNP1,
LINC02766, ENSG00000272438, PGBD4, TCEAL3, GABBR1, JAG1, AC025887.1, CCNE2, IFRD1, ENSG00000255835, NOP9, ENSG00000248925, KCNH6, KLHL8, THPO, ENSG00000204685, FMN1, ENSG00000275372, ADAM15, DISP2, ENOX1, POC1A, PAQR9-AS1, WDR5B, MTCO3P12,
OPN5, NSUN4, KIFC3, CDADC1, XTBD1, BHLHE41, AC006511.4, ENSG00000267144, TIPE1, SH2D6, PPIL2, TRIOBP, ASIC4, ZNF25-DT, KITLG, SHISAL2A, MIR3170, NUDT2, SMARCE1, PBX1, TMEM132D, ARL2, SLC35B2, AP1S1, ANGEL2,
AL138885.2, EFNA4, AP001267.1, PATJ, CENPS-CORT, DDX60L, TMEM132B, OLFML3, JAM3, MANEA-DT, GNPTAB, NPPC, PLIN2, RN7SL391P, LGI3, CLMP, RANBP6, CHRD, LINC01465, HDAC8, CKM, PPP1R8, ADCY7, TOX2, KCNN1,
GOLGA7B-DT, LINC02166, FAR2P2, MPPED1, PET100, MATK, AL137060.3, AL139288.1, SH2B3, KNL1, NALCN, KIAA1328, SRRM5, PTGDS, SDHAP1, CYTH2, BRINP3-DT, SUCLA2-AS1, AC015712.1, TSNARE1, E4F1, LIMS1, ENSG00000272967, CASP7, ENSG00000186184,
C3, RFX5, ENSG00000267760, AL133551.1, LINC02506, ENSG00000186493, SLC35C1, ALG11, PDGFRA, ENSG00000206828, AVPR1A, ZBTB4, CA4, SPIN2A, BARX1-DT, AC020558.1, RGL2, WDR76, KIF27, WNT2, CSGALNACT2, AKAP7, MARVELD2, WDR35, KL,
LIG1, SARM1, TXNDC5, SNAPIN, MAP3K14, GLMP, GRK6, VGLL2, SLC43A2, ARRB2, PARP1, TRIM2, KAT6A, DDA1, ATP1B1, SREK1, CALB1, LOC100419928, ZNF121, NDUFA6-DT, USP3-AS1, RNF2, AL023806.1, HS3ST3A1, ENSG00000248999,
DNM1L, ATE1, KC6, ADA, NOTCH1, PLEKHF2, ALDOA, LIG3, CITED1, C1orf94, COL11A2, ERCC6L2, ENSG00000156273, Z99572.1, MPHOSPH10, ENSG00000275613, LMNTD2, ENSG00000260249, PCCA, ENSG00000251298, ENSG00000256377, SH2D3A, CNGA1, ENSG00000267699, ENSG00000235636,
MGRN1, CLPX, ICAM3, DRC4, TDP2, HNRNPC, RASSF10, CDK7, PTGES2-DT, AC100793.2, PDIA4, POLR3GL, C2orf92, TARID, LIMD2, CCDC85C, NUTM2B-AS1, AC087276.2, ENSG00000223505, ABR, ENSG00000214439, MX1, LIAT1, RNASEK, ENSG00000227945,
HOXC-AS1, GPAT3, ENSG00000225511, AC004492.1, ELAVL3, NIPBL, TTK, COQ7-DT, NIN, ZNF215, LOC124903413, LINC00926, NCSTN, AC126773.6, C1QTNF1, AHR, ENSG00000235058, POGLUT2, RBM24, DBN1, RPS8, MAFB, TBX22, SETDB1, MRPL12,
AL596094.1, ENSG00000272259, SVOPL, ENSG00000217862, XRN2, ALKAL2, MAPT-IT1, SPMIP8, CYB561D2, FCMR, ENSG00000273269, ENSG00000271576, MEOX1, VWA5A, ARMCX3, ENSG00000253549, RAD51, EPHB1, ENSG00000229388, ZKSCAN2, SLC25A28, MLST8, PALMD, ADAT2, SLC25A5,
PYGO1, ENSG00000242162, VEZF1, AC073389.1, RSPH6A, ARHGEF2, BPTF, SYNE3-AS1, ZNHIT3, NFATC2, GALNT16, URAHP, SCAND3, IL12RB1, AC092535.4, PSTPIP1, TBC1D10B, RPS6KB2, LINC03008, AL589935.1, P2RX5, TRAPPC6A, ENSG00000240006, LOC101928053, IGLON5,
AHDC1, TNFRSF6B, PRRC2A, AGAP1, CHM, TMEM14C, LINC02482, GPHN, ZNF341-AS1, EDN3, ENSG00000203761, CCR10, NDUFS8, BRAF, GIPC2, FOXQ1, CFAP99, PFKFB2, ZNF322, CPNE8, TMTC2, ZNF569, ENSG00000226386, ZNF236, TOP2B,
ARV1, AC010487.3, RBM15, YIPF6, JTB, POU3F1, AC008525.2, NKTR, SEC24B-AS1, RN7SKP297, RB1-DT, ENSG00000257155, ENSG00000223768, CHST8, TSPAN2, ISYNA1, SLIRP, SMCHD1, TMEM208, FAM88B, HIVEP2, FAM107B, RNF144A, SLC25A13, PAPPA2,
CKLF, SH3PXD2A, FERRY3, CBFB, LOC105370103, ATP6V0C, ZNF311, GATD1-DT, VSX1, LINC00473, NEFL, THUMPD2, GRM8, GRK3, LOC124903567, CREB1, TMEM62, KLHL29, LINC01342, POMT2, OAZ3, KATNAL1, KIF13B, KIAA0319, CYP27B1,
OSBP2, GABRB1, ENSG00000233045, TIMP1, GEMIN6, ACBD4, KCTD19, SEPTIN7, LOC124907890, WNT10A, TCTN3, CCN1, H2BC16P, COL9A3, CRAT, ARID5B, FAM135A-AS1, RBM15-AS1, LINC00471, HIPK1, ENSG00000258881, UQCR11, HCN2, STAU2, FUT2,
MT1G, CCDC144CP, PGAP4, ENSG00000196605, TENT5D, PDZD11, BTBD10, ANKRD19P, WEE2-AS1, AC010654.1, ENSG00000229023, SSB, ZNF367, ZNF219, PARP2, SP2, FHDC1, KRABD2, DHX57, UNC79, AC124067.2, AC069148.1, SPC24, CHIT1, SPR,
PRMT5, LINC00869, ATRN, FKBP1B, STX8, EZH1, CAND1, LINC00881, RAD23B, AKNA, WDR13, MORN2, NUDT3, CBX6, ENSG00000267416, TMEM176A, CIART, NME4, TXNDC12, CAPN7, FKTN-AS1, IST1, ENSG00000267314, GPX7, KCNC4-DT,
RSRP1, EFCAB6, DUSP2, ROBO2, DHX15, NELFB, ZNF428, PRDM11, C2CD3, KLHL7, SLC7A5P1, AC015878.2, ZIK1, LOC105370532, PTPRK, TPK1, DDX20, ATG13, LINC00910, ENSG00000224825, AC005342.1, GABRA1, C16orf46, SPMIP5, BNIP2,
GLRX, PLPPR1, TRIO, GOPC, CLIP3, CCDC124, RGS6, R3HDM2-DT, GNE, RASGEF1C, BSDC1, SAXO1, NR2F6, IKZF1, AGO3, ERCC3, DMAC2L, MED12L, MIGA2, U2AF1, SLC2A1, SYNPO, AMER3, NEURL4, GLUD1P2

Factor: KDM4A (lysine demethylase 4A)
